R2BR
Caenorhabditis elegans, WormBase anatomy annotations

Post-embryonic cell of pedigree V6R.papapapa, male sensory rays, neuron, darkly staining tip, open to outside.

Identifier: WBbt:0004039
Synonyms: V6R.papapapa
Parent terms: is a post-embryonic cell; is a R2B; part of ray 2 right

Genes expressed here (37):
- arl-13 (ADP-ribosylation factor-like protein 13B): WBPaper00024444
- arl-6 (ADP-ribosylation factor-like protein 6): WBPaper00024444
- atp-2 (ATP synthase subunit beta, mitochondrial): WBPaper00024944
- bas-1 (Aromatic-L-amino-acid decarboxylase): uncertain, WBPaper00024422
- bbs-5 (BBSome complex member bbs-5): WBPaper00013451
- che-13 (Intraflagellar transport protein che-13): WBPaper00005786
- che-2 (WD_REPEATS_REGION domain-containing protein): WBPaper00003761
- chn-1 (E3 ubiquitin-protein ligase CHIP): uncertain, WBPaper00006537
- cwp-5 (Coexpressed With Polycystins): WBPaper00036024
- eat-20 (Abnormal pharyngeal pumping eat-20): WBPaper00003907
- eat-4 (Major facilitator superfamily (MFS) profile domain-containing protein;putative vesicular glutamate transporter eat-4): WBPaper00060815
- eff-1 (Protein kinase domain-containing protein): uncertain, WBPaper00005122
- egl-2 (Potassium voltage-gated channel protein eag): uncertain, WBPaper00003771
- flp-18 (SVPGVLRF-amide 3): uncertain, WBPaper00024197
- flp-6 (QQDSEVEREMM): WBPaper00006506 | uncertain, WBPaper00024197
- gly-2 (Alpha-1,6-mannosylglycoprotein 6-beta-N-acetylglucosaminyltransferase): WBPaper00005377
- hsp-43 (SHSP domain-containing protein): uncertain, WBPaper00004387
- ida-1 (Receptor-type tyrosine-protein phosphatase-like ida-1): WBPaper00004433
- ins-2 (putative insulin-like peptide beta-type 2): WBPaper00004623
- klp-6 (Kinesin-like protein): WBPaper00025021
- ldb-1 (LIM domain-binding protein 1;LIM interaction domain-containing protein): WBPaper00004360
- lov-1 (Location of vulva defective 1): WBPaper00003680; WBPaper00024944
- mab-20 (Semaphorin-2A): WBPaper00003939
- mab-3 (Protein male abnormal 3): WBPaper00004324
- mec-6 (Mechanosensory abnormality protein 6): WBPaper00005591
- nhr-22 (Nuclear hormone receptor family member nhr-22): uncertain, WBPaper00006194
- nphp-1 (Nephrocystin-1-like protein): WBPaper00025076
- nphp-4 (uncharacterized protein): WBPaper00025076
- osm-5 (Intraflagellar transport protein 88 homolog): WBPaper00004603
- osm-9 (Ion transport domain-containing protein): WBPaper00031243
- pkd-2 (Polycystin-2): WBPaper00003680; WBPaper00004854; WBPaper00024944; 3 more
- rcan-1 (Calcipressin-like protein): uncertain, WBPaper00005829
- sop-3 (Mediator complex subunit 1;Mediator of RNA polymerase II transcription subunit 1.1): WBPaper00004616
- stam-1 (Signal transducing adapter molecule 1): WBPaper00030801
- unc-103 (Cyclic nucleotide-binding domain-containing protein;Potassium voltage-gated channel unc-103): uncertain, WBPaper00027020
- unc-130 (Forkhead box protein unc-130): WBPaper00004380
- unc-18 (Acetylcholine regulator unc-18): uncertain, WBPaper00028400

Genes expressed here: WBPaper00024175 (4):
- bbs-8 (Tetratricopeptide repeat protein 8)
- bbs-1 (BBSome complex member BBS1)
- osm-12 (BBSome complex member bbs-7)
- bbs-2 (BBSome complex member bbs-2)

Genes expressed here: uncertain, WBPaper00013489 (13):
- AH6.3 (uncharacterized protein)
- aptf-4 (Transcription factor aptf-4)
- ceh-48 (One cut domain family member)
- ces-2 (Transcription factor ces-2)
- cwp-1 (uncharacterized protein)
- cwp-2 (uncharacterized protein)
- cwp-3 (Coexpressed With Polycystins)
- cwp-4 (Coexpressed With Polycystins)
- egl-46 (Transcription factor egl-46)
- hlh-10 (Helix-loop-helix protein 10)
- srw-140 (G-protein coupled receptors family 1 profile domain-containing protein)
- tbb-4 (Tubulin beta-4 chain)
- twk-9 (Potassium channel domain-containing protein;TWiK family of potassium channels protein 9)
